Organism: Homo sapiens
Source: Probes & Drugs

Targets (7):
- HTR2B (5-hydroxytryptamine receptor 2B): biochemical pActivity 5.11
- PRKDC (protein kinase, DNA-activated, catalytic subunit): biochemical pActivity 6.06
- PIK3CD (phosphatidylinositol-4,5-bisphosphate 3-kinase catalytic subunit delta): inhibitor; biochemical pActivity 7.64; cellular pActivity 7.1; drug target
- PIK3CA (phosphatidylinositol-4,5-bisphosphate 3-kinase catalytic subunit alpha): inhibitor; biochemical pActivity 6.58; cellular pActivity 5.78
- PIK3CG (phosphatidylinositol-4,5-bisphosphate 3-kinase catalytic subunit gamma): biochemical pActivity 5.65; cellular pActivity 5.25
- PIK3CB (phosphatidylinositol-4,5-bisphosphate 3-kinase catalytic subunit beta): biochemical pActivity 6.37; cellular pActivity 5.61
- PDE4D (phosphodiesterase 4D): biochemical pActivity 5.33

Compound: leniolisib
